# Kdm2b (lysine (K)-specific demethylase 2B) (part 4 of 4)

Organism: Mus musculus
Source: TFLink, small- and large-scale evidence

Targets, continued:
Serpinc1, Serpine1, Serpine2, Serpine3, Serping1, Serpinh1, Serpini1, Sertad1, Sertad2, Sertad4, Sertm1, Sesn1, Sesn3, Sestd1, Set, Setbp1, Setd1a, Setd1b, Setd2, Setd3, Setd5, Setd6, Setd7, Setdb2, Setmar,
Setx, Sez6, Sez6l, Sez6l2, Sf1, Sf3a1, Sf3a2, Sf3a3, Sf3b2, Sf3b3, Sf3b4, Sf3b6, Sfi1, Sfmbt1, Sfmbt2, Sfpq, Sfr1, Sfrp1, Sfrp2, Sfrp4, Sfswap, Sft2d1, Sft2d2, Sfxn1, Sfxn2,
Sfxn3, Sfxn4, Sfxn5, Sgca, Sgcb, Sgcd, Sgce, Sgcg, Sgf29, Sgip1, Sgk1, Sgk2, Sgk3, Sgms1, Sgms2, Sgo1, Sgo2, Sgo2b, Sgpl1, Sgpp2, Sgsh, Sgsm1, Sgsm2, Sgsm3, Sgtb,
Sh2b1, Sh2b2, Sh2b3, Sh2d1a, Sh2d3c, Sh2d5, Sh3bgr, Sh3bgrl2, Sh3bgrl3, Sh3bp1, Sh3bp2, Sh3bp4, Sh3bp5, Sh3bp5l, Sh3d19, Sh3gl1, Sh3gl2, Sh3gl3, Sh3glb1, Sh3glb2, Sh3kbp1, Sh3pxd2a, Sh3pxd2b, Sh3rf1, Sh3rf3,
Sh3tc1, Sh3yl1, Shank1, Shank2, Shank3, Sharpin, Shb, Shc1, Shc2, Shc3, Shc4, Shcbp1, Shd, She, Shf, Shfl, Shisa2, Shisa3, Shisa4, Shisa5, Shisa6, Shisa7, Shisa8, Shisa9, Shisal2a,
Shkbp1, Shld1, Shld2, Shmt1, Shoc1, Shoc2, Shox2, Shpk, Shprh, Shroom1, Shroom2, Shroom3, Shtn1, Siae, Siah1a, Siah1b, Sidt1, Sidt2, Siglec15, Sigmar1, Sik2, Sik3, Sike1, Sim1, Sim2,
Simc1, Sin3a, Sinhcaf, Sipa1, Sipa1l1, Sipa1l3, Sir2l1, Siral2, Sirpa, Sirt1, Sirt2, Sirt3, Sirt4, Sirt6, Sirt7, Sit1, Siva1, Six1, Six2, Six6, Ska3, Skap1, Skap2, Ski, Skic2,
Skic3, Skic8, Skil, Skor1, Skor2, Skp1, Skp2, Sla2, Slain1, Slain2, Slamf1, Slbp, Slc10a4, Slc10a4-ps, Slc10a7, Slc11a1, Slc11a2, Slc12a2, Slc12a4, Slc12a5, Slc12a6, Slc12a7, Slc12a8, Slc12a9, Slc13a3,
Slc13a5, Slc15a1, Slc15a4, Slc16a1, Slc16a10, Slc16a11, Slc16a13, Slc16a14, Slc16a2, Slc16a3, Slc16a5, Slc16a6, Slc16a8, Slc17a2, Slc17a4, Slc17a5, Slc17a6, Slc17a7, Slc17a8, Slc17a9, Slc18a1, Slc18a2, Slc18a3, Slc18b1, Slc19a1,
Slc19a2, Slc19a3, Slc1a1, Slc1a2, Slc1a3, Slc1a4, Slc1a6, Slc20a1, Slc20a2, Slc22a1, Slc22a14, Slc22a15, Slc22a17, Slc22a21, Slc22a23, Slc22a4, Slc22a5, Slc22a7, Slc23a2, Slc23a3, Slc23a4, Slc24a2, Slc24a3, Slc24a4, Slc24a5,
Slc25a1, Slc25a11, Slc25a12, Slc25a13, Slc25a15, Slc25a16, Slc25a17, Slc25a19, Slc25a20, Slc25a21, Slc25a22, Slc25a23, Slc25a24, Slc25a25, Slc25a26, Slc25a27, Slc25a28, Slc25a29, Slc25a3, Slc25a31, Slc25a32, Slc25a35, Slc25a36, Slc25a38, Slc25a39,
Slc25a4, Slc25a40, Slc25a42, Slc25a43, Slc25a48, Slc25a5, Slc25a51, Slc25a53, Slc25a54, Slc26a11, Slc26a2, Slc26a5, Slc26a6, Slc27a1, Slc27a2, Slc27a3, Slc27a4, Slc27a6, Slc28a1, Slc29a1, Slc29a2, Slc2a1, Slc2a10, Slc2a13, Slc2a3,
Slc2a4, Slc2a6, Slc2a8, Slc2a9, Slc30a1, Slc30a2, Slc30a3, Slc30a4, Slc30a5, Slc30a7, Slc30a9, Slc31a1, Slc31a2, Slc32a1, Slc33a1, Slc33a2, Slc34a2, Slc35a1, Slc35a2, Slc35a3, Slc35a4, Slc35a5, Slc35b1, Slc35b2, Slc35b3,
Slc35c1, Slc35d1, Slc35d2, Slc35d3, Slc35e1, Slc35e2, Slc35e3, Slc35f2, Slc35f3, Slc35f4, Slc35f5, Slc35f6, Slc35g1, Slc35g2, Slc36a1, Slc36a2, Slc36a4, Slc37a1, Slc37a2, Slc37a3, Slc37a4, Slc38a1, Slc38a11, Slc38a12, Slc38a2,
Slc38a3, Slc38a4, Slc38a6, Slc38a8, Slc39a1, Slc39a10, Slc39a11, Slc39a13, Slc39a14, Slc39a3, Slc39a6, Slc39a7, Slc39a8, Slc39a9, Slc3a2, Slc40a1, Slc41a1, Slc41a2, Slc43a1, Slc43a2, Slc43a3, Slc44a1, Slc44a2, Slc44a3, Slc44a4,
Slc44a5, Slc45a1, Slc45a4, Slc46a1, Slc46a3, Slc47a1, Slc47a2, Slc48a1, Slc49a3, Slc49a4, Slc4a10, Slc4a11, Slc4a1ap, Slc4a2, Slc4a3, Slc4a4, Slc4a5, Slc4a8, Slc50a1, Slc51b, Slc52a2, Slc52a3, Slc5a1, Slc5a11, Slc5a4b,
Slc5a6, Slc5a9, Slc60a1, Slc60a2a, Slc60a2c, Slc61a1, Slc66a1, Slc66a2, Slc66a3, Slc67a2, Slc68a1, Slc68a2, Slc6a11, Slc6a12, Slc6a13, Slc6a16, Slc6a17, Slc6a2, Slc6a20a, Slc6a21, Slc6a3, Slc6a4, Slc6a6, Slc6a7, Slc6a8,
Slc6a9, Slc72a1, Slc75a1, Slc7a1, Slc7a10, Slc7a11, Slc7a2, Slc7a3, Slc7a4, Slc7a5, Slc7a6, Slc7a6os, Slc7a7, Slc7a8, Slc7a9, Slc8a2, Slc8a3, Slc8b1, Slc9a1, Slc9a2, Slc9a3, Slc9a4, Slc9a5, Slc9a7, Slc9a8,
Slc9a9, Slc9b1, Slc9d1, Slco2a1, Slco3a1, Slco4a1, Slco4c1, Slco5a1, Slf1, Slf2, Slfn5, Slfn9, Slirp, Slit1, Slit2, Slit3, Slitrk3, Slitrk4, Slitrk5, Slk, Slmap, Slpi, Sltm, Slx1b, Slx4,
Slx4ip, Slx9, Smad1, Smad2, Smad3, Smad4, Smad5, Smad6, Smad7, Smad9, Smagp, Smap1, Smarca1, Smarca4, Smarca5, Smarcad1, Smarcal1, Smarcb1, Smarcc1, Smarcc2, Smarcd1, Smarcd2, Smarcd3, Smarce1, Smc1b,
Smc2, Smc3, Smc5, Smc6, Smchd1, Smco1, Smcr8, Smdt1, Smg1, Smg5, Smg6, Smg7, Smg8, Smg9, Smim1, Smim10l1, Smim10l2a, Smim11, Smim12, Smim13, Smim14, Smim17, Smim19, Smim26, Smim29,
Smim30, Smim33, Smim43, Smim7, Smim8, Smlr1, Smn1, Smndc1, Smo, Smoc1, Smoc2, Smox, Smpd1, Smpd2, Smpd3, Smpd4, Smpd5, Smpdl3b, Sms, Smtn, Smtnl1, Smtnl2, Smu1, Smurf1, Smurf2,
Smyd2, Smyd4, Snai1, Snai2, Snai3, Snap23, Snap29, Snap47, Snap91, Snapc3, Snapc4, Snapc5, Snapin, Snca, Sncaip, Sncb, Snd1, Sned1, Snf8, Snhg11, Snhg16, Snip1, Snorc, Snph, Snrk,
Snrnp200, Snrnp25, Snrnp27, Snrnp35, Snrnp40, Snrnp48, Snrnp70, Snrpa, Snrpa1, Snrpb, Snrpb2, Snrpc, Snrpd1, Snrpd2, Snrpd3, Snrpe, Snrpg, Snta1, Sntb1, Sntb2, Sntg1, Sntg2, Snu13, Snupn, Snw1,
Snx1, Snx10, Snx11, Snx12, Snx13, Snx14, Snx15, Snx16, Snx17, Snx18, Snx19, Snx2, Snx21, Snx22, Snx24, Snx25, Snx27, Snx29, Snx3, Snx32, Snx33, Snx5, Snx6, Snx7, Snx8,
Snx9, Soat1, Sobp, Socs1, Socs2, Socs3, Socs4, Socs5, Socs6, Socs7, Sod1, Sod2, Son, Sorbs2, Sorcs1, Sorcs2, Sorcs3, Sord, Sorl1, Sort1, Sos1, Sos2, Sowahc, Sowahd, Sox1,
Sox11, Sox12, Sox13, Sox14, Sox15, Sox17, Sox18, Sox30, Sox5, Sox6, Sox7, Sox8, Sox9, Sp1, Sp140l2, Sp2, Sp3, Sp4, Sp5, Sp6, Sp9, Spa17, Spaca6, Spaca9, Spag1,
Spag16, Spag4, Spag6, Spag7, Spag9, Sparc, Spart, Spast, Spata1, Spata13, Spata17, Spata18, Spata2, Spata20, Spata22, Spata2l, Spata3, Spata31e2, Spata33, Spata4, Spata6, Spata6l, Spata7, Spats1, Spats2,
Spats2l, Spc24, Spc25, Spcs1, Spcs2, Spcs3, Spdl1, Spdya, Spdye4b, Spdye4c, Specc1, Specc1l, Speer4e2, Spef1, Spef1l, Spef2, Speg, Spg11, Spg7, Sphk1, Sphk2, Sphkap, Spi1, Spice1, Spin1,
Spin2c, Spindoc, Spink10, Spink2, Spint1, Spint2, Spmip6, Spmip7, Spmip8, Spns1, Spns2, Spo11, Spock1, Spock2, Spock3, Spon1, Spop, Spopl, Spout1, Spp1, Sppl2b, Sppl3, Spr, Spred1, Spred2,
Spred3, Spring1, Sprn, Sprr4, Sprtn, Spry1, Spry2, Spry4, Spryd3, Spryd4, Spryd7, Spsb1, Spsb2, Spsb3, Spsb4, Sptan1, Sptb, Sptbn1, Sptbn4, Sptlc1, Sptlc2, Sptssa, Sptssb, Spty2d1, Spx,
Sqle, Sqor, Sqstm1, Sra1, Srbd1, Src, Srcap, Srcin1, Srd5a1, Srd5a2, Srd5a3, Srebf1, Srek1ip1, Srf, Srfbp1, Srgap1, Srgap2, Srgap3, Srgn, Sri, Srl, Srm, Srp14, Srp19, Srp68,
Srp72, Srp9, Srpk2, Srpra, Srprb, Srr, Srrd, Srrm1, Srrm2, Srrm3, Srrm4, Srrt, Srsf1, Srsf10, Srsf11, Srsf2, Srsf3, Srsf4, Srsf5, Srsf6, Srsf7, Srsf9, Srxn1, Ss18, Ss18l1,
Ssb, Ssbp1, Ssbp2, Ssbp3, Ssbp4, Ssc4d, Ssh1, Ssh2, Ssh3, Ssmem1, Ssna1, Sspn, Sspo, Ssr2, Ssr3, Ssr4, Ssrp1, Sstr2, Sstr4, Ssu72, Ssx2ip, St13, St3gal2, St3gal3, St3gal4,
St3gal5, St3gal6, St6gal1, St6gal2, St6galnac2, St6galnac3, St6galnac4, St6galnac5, St6galnac6, St7, St7l, St8sia1, St8sia2, St8sia3, St8sia4, St8sia5, St8sia6, Stab1, Stac, Stag1, Stag2, Stag3, Stam, Stam2, Stambpl1,
Stap2, Stard10, Stard13, Stard3, Stard3nl, Stard4, Stard5, Stard6, Stard7, Stard8, Stard9, Stat3, Stat5a, Stat5b, Stat6, Stau1, Stau2, Stc2, Steap1, Steap2, Steap3, Steap4, Stil, Stim1, Stim2,
Stimate, Stip1, Stk10, Stk11, Stk11ip, Stk16, Stk17b, Stk24, Stk25, Stk3, Stk31, Stk32a, Stk32b, Stk32c, Stk33, Stk35, Stk36, Stk38, Stk38l, Stk39, Stk4, Stk40, Stkld1, Stmn1, Stmn2,
Stn1, Stom, Stoml1, Stoml2, Ston1, Ston2, Stox1, Stox2, Stpg1, Stpg2, Stpg4, Stra8, Strada, Stradb, Strap, Strbp, Strip2, Strn3, Strn4, Stt3a, Stt3b, Stub1, Stum, Stx11, Stx12,
Stx16, Stx18, Stx1a, Stx1b, Stx2, Stx3, Stx4a, Stx5a, Stx6, Stx8, Stxbp1, Stxbp2, Stxbp3, Stxbp4, Stxbp5, Stxbp5l, Stxbp6, Styk1, Styx, Styxl1, Sub1, Sucla2, Suclg1, Suco, Suds3,
Sufu, Sugct, Sugp1, Sugp2, Sugt1, Sulf1, Sulf2, Sult2b1, Sult3a2, Sult6b1, Sumf1, Sumf2, Sumo1, Sumo2, Sumo3, Sun1, Sun2, Sun3, Suox, Supt16, Supt20, Supt3, Supt4a, Supt5, Supt7l,
Supv3l1, Surf1, Surf2, Surf4, Surf6, Susd3, Susd4, Susd5, Susd6, Suv39h2, Suz12, Sv2a, Sv2b, Sv2c, Svbp, Svil, Svop, Swap70, Swi5, Swsap1, Swt1, Syap1, Syce1, Syce2, Sycp2,
Sycp2l, Sycp3, Syde1, Syde2, Syk, Sympk, Syn1, Syn2, Syn3, Sync, Syncrip, Syndig1, Syndig1l, Syne1, Syne2, Syne3, Syne4, Syngr1, Syngr3, Syngr4, Synj1, Synj2, Synj2bp, Synm, Synpo,
Synpo2, Synpr, Synrg, Syp, Sypl1, Sypl2, Sys1, Syt1, Syt10, Syt11, Syt12, Syt13, Syt14, Syt15, Syt16, Syt2, Syt3, Syt4, Syt5, Syt6, Syt7, Syt8, Syt9, Syvn1, Szrd1,
Szt2, T, Taar7e, Tab1, Tab2, Tab3, Tac1, Tacc1, Tacc2, Tacc3, Taco1, Tacr1, Tada1, Tada2a, Tada2b, Tada3, Taf1, Taf10, Taf11, Taf12, Taf13, Taf15, Taf1a, Taf1b, Taf1c,
Taf1d, Taf4, Taf4b, Taf5, Taf5l, Taf6, Taf6l, Taf7, Taf7l, Taf8, Taf9, Tafa3, Tafa4, Tafa5, Tagln2, Tagln3, Tal1, Tal2, Taldo1, Tamalin, Tamm41, Tanc1, Tanc2, Tango2, Taok1,
Taok2, Taok3, Tap1, Tap2, Tapbp, Tapt1, Tarbp1, Tarbp2, Tardbp, Tars1, Tars2, Tars3, Tas1r1, Tas2r143, Tas2r41, Tasor, Tasor2, Tasp1, Tatdn1, Tatdn2, Tatdn3, Tax1bp1, Tax1bp3, Taz, Tbc1d1,
Tbc1d10a, Tbc1d10b, Tbc1d10c, Tbc1d13, Tbc1d14, Tbc1d15, Tbc1d16, Tbc1d17, Tbc1d19, Tbc1d2, Tbc1d20, Tbc1d22a, Tbc1d23, Tbc1d24, Tbc1d25, Tbc1d2b, Tbc1d31, Tbc1d32, Tbc1d4, Tbc1d5, Tbc1d7, Tbc1d8, Tbc1d9, Tbc1d9b, Tbcb,
Tbcc, Tbccd1, Tbcd, Tbce, Tbcel, Tbck, Tbk1, Tbkbp1, Tbl1x, Tbl1xr1, Tbl2, Tbl3, Tbp, Tbpl1, Tbpl2, Tbr1, Tbrg1, Tbrg4, Tbx10, Tbx15, Tbx18, Tbx19, Tbx2, Tbx20, Tbx21,
Tbx3, Tbx4, Tbx5, Tc2n, Tcaf1, Tcaim, Tcam1, Tcea1, Tcea2, Tcea3, Tceanc, Tceanc2, Tcerg1, Tcerg1l, Tcf12, Tcf15, Tcf19, Tcf20, Tcf24, Tcf25, Tcf3, Tcf4, Tcf7, Tcf7l2, Tcfl5,
Tchp, Tcirg1, Tcn2, Tcof1, Tcp1, Tcp10c, Tcp11, Tcp11l1, Tcp11l2, Tcta, Tcte2, Tctn1, Tctn3, Tdg, Tdh, Tdp1, Tdp2, Tdpoz4, Tdrd1, Tdrd12, Tdrd3, Tdrd5, Tdrd6, Tdrd7, Tdrkh,
Tdrp, Tead2, Tead3, Tec, Tecpr1, Tecpr2, Tecr, Tedc1, Tedc2, Teddm1a, Teddm2, Tef, Tefm, Tek, Tekt1, Tekt2, Tekt3, Telo2, Ten1, Tenm2, Tenm3, Tenm4, Tent2, Tent4a, Tent4b,
Tent5a, Tent5c, Tent5d, Tep1, Tepsin, Terf2, Tert, Tes, Tesc, Tesk1, Tesmin, Tet1, Tet2, Tet3, Tex10, Tex11, Tex12, Tex14, Tex15, Tex19.1, Tex2, Tex22, Tex26, Tex261, Tex264,
Tex30, Tex36, Tex50, Tex55, Tex9, Tfam, Tfap2b, Tfap2c, Tfap2e, Tfap4, Tfb1m, Tfb2m, Tfcp2, Tfcp2l1, Tfdp1, Tfdp2, Tfe3, Tfeb, Tfg, Tfip11, Tfpt, Tfr2, Tfrc, Tgds, Tgfa,
Tgfb1, Tgfb1i1, Tgfb2, Tgfb3, Tgfbi, Tgfbr1, Tgfbr2, Tgfbr3, Tgfbr3l, Tgfbrap1, Tgif1, Tgif2, Tgm2, Tgm7, Tgoln1, Tgs1, Tha1, Thada, Thap1, Thap12, Thap2, Thap3, Thap4, Thap7, Thbs1,
Thbs3, Thbs4, Them4, Them6, Thg1l, Thnsl1, Thoc1, Thoc3, Thoc6, Thoc7, Thop1, Thpo, Thra, Thrap3, Thrb, Thsd1, Thsd4, Thsd7a, Thsd7b, Thtpa, Thumpd1, Thumpd2, Thumpd3, Thy1, Thyn1,
Tia1, Tial1, Tiam1, Tiam2, Ticam2, Ticrr, Tifa, Tigar, Tigd2, Tigd3, Tigd5, Timcc, Timeless, Timm10, Timm10b, Timm17a, Timm17b, Timm21, Timm22, Timm23, Timm29, Timm44, Timm50, Timm8a1, Timm8a2,
Timm8b, Timm9, Timmdc1, Timp2, Timp4, Tinagl1, Tiparp, Tipin, Tiprl, Tirap, Tjp1, Tjp2, Tk1, Tk2, Tkt, Tktl1, Tlcd1, Tlcd2, Tlcd3a, Tlcd3b, Tldc2, Tle1, Tle2, Tle3, Tle4,
Tle5, Tle6, Tlk1, Tlk2, Tll1, Tll2, Tln1, Tln2, Tlr5, Tlx2, Tlx3, Tm2d1, Tm2d2, Tm2d3, Tm4sf1, Tm4sf5, Tm6sf1, Tm7sf2, Tm7sf3, Tm9sf1, Tm9sf2, Tm9sf3, Tm9sf4, Tma16, Tma7,
Tmbim1, Tmbim4, Tmbim6, Tmbim7, Tmc5, Tmc6, Tmc7, Tmc8, Tmcc1, Tmcc2, Tmcc3, Tmco1, Tmco2, Tmco4, Tmco6, Tmed1, Tmed10, Tmed2, Tmed3, Tmed4, Tmed5, Tmed6, Tmed7, Tmed8, Tmeff1,
Tmeff2, Tmem102, Tmem106a, Tmem106b, Tmem106c, Tmem107, Tmem108, Tmem109, Tmem11, Tmem116, Tmem117, Tmem120a, Tmem120b, Tmem121, Tmem121b, Tmem123, Tmem125, Tmem126a, Tmem126b, Tmem127, Tmem128, Tmem129, Tmem130, Tmem131, Tmem131l,
Tmem132a, Tmem132b, Tmem132c, Tmem132e, Tmem135, Tmem138, Tmem140, Tmem141, Tmem143, Tmem144, Tmem145, Tmem147, Tmem150a, Tmem150c, Tmem151a, Tmem154, Tmem158, Tmem161a, Tmem163, Tmem164, Tmem165, Tmem167, Tmem167b, Tmem168, Tmem170,
Tmem170b, Tmem171, Tmem175, Tmem177, Tmem178, Tmem178b, Tmem179, Tmem179b, Tmem183a, Tmem184a, Tmem184b, Tmem185a, Tmem185b, Tmem186, Tmem19, Tmem191, Tmem196, Tmem198, Tmem198b, Tmem200b, Tmem200c, Tmem201, Tmem203, Tmem204, Tmem208,
Tmem209, Tmem214, Tmem215, Tmem216, Tmem217, Tmem219, Tmem220, Tmem222, Tmem223, Tmem229b, Tmem230, Tmem231, Tmem232, Tmem234, Tmem235, Tmem237, Tmem239, Tmem240, Tmem242, Tmem243, Tmem245, Tmem247, Tmem248, Tmem25, Tmem255a,
Tmem256, Tmem258, Tmem259, Tmem26, Tmem260, Tmem263, Tmem266, Tmem267, Tmem268, Tmem271rt, Tmem275, Tmem33, Tmem35b, Tmem38a, Tmem38b, Tmem39a, Tmem39b, Tmem41b, Tmem42, Tmem43, Tmem44, Tmem45a, Tmem47, Tmem50b, Tmem51,
Tmem53, Tmem54, Tmem59, Tmem59l, Tmem60, Tmem62, Tmem63a, Tmem63b, Tmem63c, Tmem64, Tmem65, Tmem67, Tmem68, Tmem70, Tmem72, Tmem74, Tmem74b, Tmem79, Tmem80, Tmem82, Tmem87a, Tmem87b, Tmem89, Tmem8b, Tmem9,
Tmem91, Tmem94, Tmem97, Tmem9b, Tmf1, Tmie, Tmod1, Tmod2, Tmod3, Tmpo, Tmppe, Tmprss12, Tmprss2, Tmprss5, Tmsb10, Tmsb15b2, Tmsb15l, Tmsb4x, Tmt1a, Tmtc1, Tmtc2, Tmtc3, Tmtc4, Tmub1, Tmub2,
Tmx1, Tmx2, Tmx3, Tmx4, Tnc, Tnfaip1, Tnfaip2, Tnfaip3, Tnfaip8, Tnfaip8l1, Tnfrsf10b, Tnfrsf11b, Tnfrsf12a, Tnfrsf13b, Tnfrsf13c, Tnfrsf19, Tnfrsf1a, Tnfrsf1b, Tnfrsf23, Tnfrsf25, Tnfrsf8, Tnfrsf9, Tnfsf11, Tnfsf12, Tnfsf14,
Tnfsf9, Tnfsfm13, Tnik, Tnip1, Tnip2, Tnk1, Tnk2, Tnks2, Tnni1, Tnni3, Tnnt1, Tnp1, Tnpo1, Tnpo2, Tnpo3, Tnr, Tnrc18, Tnrc6a, Tnrc6b, Tnrc6c, Tns1, Tns3, Tob1, Tob2, Toe1,
Tollip, Tom1, Tom1l1, Tom1l2, Tomm20, Tomm20l, Tomm22, Tomm34, Tomm40, Tomm5, Tomm6, Tomm7, Tomm70a, Top1, Top1mt, Top2b, Top3a, Top3b, Top6bl, Topaz1, Topbp1, Tor1aip1, Tor1aip2, Tor1b, Tor2a,
Tor3a, Tox, Tox2, Tox4, Tpbg, Tpcn1, Tpd52, Tpd52l1, Tpd52l2, Tpgs1, Tpgs2, Tph1, Tph2, Tpi1, Tpk1, Tpm1, Tpm2, Tpm3, Tpmt, Tpo, Tpp2, Tppp, Tppp3, Tpr, Tpra1,
Tprg1l, Tprkb, Tprn, Tpsab1, Tpst1, Tpst2, Tpt1, Tpx2, Tra2b, Trabd, Trabd2b, Tradd, Traf3, Traf3ip2, Traf3ip3, Traf4, Traf5, Traf6, Traf7, Trafd1, Traip, Traj38, Traj44, Traj58, Traj6,
Traj7, Trak1, Trak2, Tram1, Tram1l1, Tram2, Trank1, Trap1, Trappc1, Trappc10, Trappc11, Trappc12, Trappc13, Trappc14, Trappc2, Trappc2b, Trappc2l, Trappc3, Trappc4, Trappc5, Trappc6a, Trappc6b, Trappc8, Trav13n-4, Trav3-1,
Trbv19, Trdmt1, Trem3, Trex1, Trf, Trgv1, Trgv2, Trh, Trhde, Triap1, Trib1, Trib2, Trib3, Tril, Trim11, Trim14, Trim15, Trim16, Trim17, Trim2, Trim23, Trim25, Trim26, Trim27, Trim28,
Trim3, Trim30b, Trim32, Trim34a, Trim35, Trim36, Trim37, Trim39, Trim41, Trim44, Trim45, Trim46, Trim47, Trim50, Trim56, Trim59, Trim6, Trim62, Trim66, Trim67, Trim68, Trim69, Trim7, Trim75, Trim8,
Trio, Triobp, Trip10, Trip12, Trip13, Trip4, Trip6, Trit1, Trmo, Trmt1, Trmt10a, Trmt10b, Trmt112, Trmt13, Trmt1l, Trmt2a, Trmt2b, Trmt44, Trmt5, Trmt6, Trmt61a, Trmt9b, Trmu, Trnau1ap, Trnp1,
Trnt1, Troap, Trp53, Trp53bp1, Trp53bp2, Trp53i11, Trp53i13, Trp53inp1, Trp53inp2, Trp53rka, Trp53rkb, Trp73, Trpa1, Trpc1, Trpc3, Trpc4, Trpc4ap, Trpc7, Trpm2, Trpm3, Trpm5, Trpm6, Trpm7, Trpm8, Trps1,
Trpt1, Trpv1, Trpv2, Trpv3, Trpv4, Trrap, Trub2, Tsacc, Tsc1, Tsc2, Tsc22d1, Tsc22d2, Tsc22d3, Tsc22d4, Tsen15, Tsen2, Tsen34, Tsen54, Tsfm, Tsg101, Tsga10, Tsga10ip, Tsga13, Tshr, Tshz1,
Tshz2, Tshz3, Tsku, Tsn, Tsnaxip1, Tspan11, Tspan12, Tspan14, Tspan15, Tspan17, Tspan18, Tspan2, Tspan31, Tspan32, Tspan33, Tspan4, Tspan5, Tspan9, Tspo, Tspoap1, Tspyl1, Tspyl2, Tspyl3, Tspyl4, Tsr1,
Tsr3, Tssc4, Tssk3, Tssk6, Tst, Tstd2, Ttbk2, Ttc1, Ttc13, Ttc14, Ttc16, Ttc17, Ttc19, Ttc21a, Ttc21b, Ttc22, Ttc23, Ttc23l, Ttc27, Ttc28, Ttc29, Ttc3, Ttc32, Ttc33, Ttc34,
Ttc39a, Ttc39b, Ttc39c, Ttc39d, Ttc4, Ttc41, Ttc5, Ttc6, Ttc7, Ttc7b, Ttc8, Ttc9, Ttc9b, Ttc9c, Ttf2, Tti1, Tti2, Ttk, Ttl, Ttll1, Ttll11, Ttll12, Ttll13, Ttll3, Ttll4,
Ttll5, Ttll6, Ttn, Ttpa, Ttpal, Ttyh1, Ttyh2, Ttyh3, Tuba1a, Tuba1b, Tuba4a, Tubb1, Tubb2a, Tubb3, Tubb5, Tubb6, Tubd1, Tube1, Tubg1, Tubg2, Tubgcp2, Tubgcp3, Tubgcp4, Tubgcp5, Tubgcp6,
Tufm, Tuft1, Tulp1, Tulp3, Tulp4, Tunar, Tusc1, Tusc2, Tusc3, Tut1, Tut4, Tut7, Tvp23a, Tvp23b, Twf1, Twf2, Twist1, Twnk, Twsg1, Txk, Txlna, Txn1, Txn2, Txndc12, Txndc16,
Txndc17, Txndc2, Txndc5, Txndc9, Txnip, Txnl1, Txnl4a, Txnl4b, Txnrd1, Txnrd2, Txnrd3, Tymp, Tyms, Tyro3, Tyw1, Tyw3, Tyw5, Tzmp1, U2af1, U2af1l4, U2af2, U2surp, U90926, Uaca, Uap1,
Uap1l1, Uba1, Uba2, Uba3, Uba5, Uba52, Uba6, Ubac1, Ubac2, Ubald1, Ubald2, Ubap1l, Ubap2, Ubap2l, Ubash3b, Ubb, Ubc, Ube2a, Ube2b, Ube2c, Ube2d1, Ube2d2a, Ube2d2b, Ube2d3, Ube2e1,
Ube2e2, Ube2e3, Ube2f, Ube2g1, Ube2g2, Ube2i, Ube2j1, Ube2j2, Ube2k, Ube2l3, Ube2l6, Ube2m, Ube2n, Ube2o, Ube2q1, Ube2q2, Ube2ql1, Ube2r2, Ube2s, Ube2t, Ube2v1, Ube2v2, Ube2w, Ube2z, Ube3a,
Ube3b, Ube3c, Ube4a, Ube4b, Ubfd1, Ubiad1, Ubl3, Ubl4a, Ubl5, Ubl7, Ublcp1, Ubn1, Ubn2, Ubp1, Ubqln1, Ubqln4, Ubr1, Ubr2, Ubr3, Ubr4, Ubr5, Ubr7, Ubtd1, Ubtd2, Ubtfl1,
Ubxn1, Ubxn10, Ubxn2a, Ubxn2b, Ubxn4, Ubxn6, Ubxn7, Ubxn8, Uchl1, Uchl5, Uck1, Uck2, Uckl1, Ucn, Ucp1, Ucp2, Uevld, Ufd1, Ufl1, Ufm1, Ufsp1, Ufsp2, Ugcg, Ugdh, Uggt1,
Uggt2, Ugp2, Ugt1a10, Ugt1a2, Ugt1a5, Ugt1a6a, Ugt8a, Uhmk1, Uhrf1, Uhrf2, Uimc1, Ulbp1, Ulk2, Ulk3, Ulk4, Umad1, Umps, Unc119, Unc119b, Unc13a, Unc13c, Unc45a, Unc45b, Unc50, Unc5a,
Unc5c, Unc5d, Unc79, Unc80, Unc93b1, Uncx, Ung, Unk, Unkl, Upb1, Upf1, Upf2, Upf3a, Upk1a, Upk1b, Upk2, Upk3a, Upp1, Upp2, Uprt, Uqcc1, Uqcc2, Uqcc4, Uqcc5, Uqcc6,
Uqcr10, Uqcr11, Uqcrc1, Uqcrc2, Uqcrfs1, Uqcrh, Uqcrq, Urad, Urb1, Urb2, Urgcp, Urm1, Urod, Uros, Usb1, Use1, Usf1, Usf2, Usf3, Ush1g, Uso1, Usp1, Usp10, Usp12, Usp13,
Usp14, Usp15, Usp16, Usp18, Usp19, Usp2, Usp20, Usp21, Usp24, Usp25, Usp27x, Usp29, Usp3, Usp30, Usp31, Usp32, Usp33, Usp34, Usp35, Usp36, Usp37, Usp38, Usp4, Usp40, Usp42,
Usp43, Usp45, Usp46, Usp47, Usp48, Usp49, Usp50, Usp53, Usp6nl, Usp8, Usp9x, Uspl1, Ust, Utp11, Utp14a, Utp14b, Utp15, Utp18, Utp20, Utp23, Utp25, Utp3, Utp4, Utp6, Utrn,
Uvrag, Uvssa, Uxs1, Uxt, Vac14, Vamp1, Vamp2, Vamp3, Vamp4, Vamp5, Vamp8, Vangl1, Vangl2, Vapa, Vapb, Vars1, Vars2, Vash2, Vasp, Vat1l, Vav1, Vav2, Vav3, Vax1, Vax2,
Vcan, Vcf1, Vcl, Vcp, Vcpkmt, Vdac1, Vdac2, Vdac3, Vdr, Vegfa, Vegfb, Vegfc, Veph1, Vezf1, Vezt, Vgf, Vgll2, Vgll3, Vgll4, Vhl, Vill, Vim, Vinac1, Vip, Vipas39,
Vipr1, Vipr2, Virma, Vkorc1, Vkorc1l1, Vldlr, Vma12, Vma21, Vma22, Vmac, Vmn1r4, Vmn2r18, Vmp1, Vopp1, Vpreb1a, Vps11, Vps13a, Vps13b, Vps13d, Vps16, Vps18, Vps25, Vps26a, Vps26b, Vps26c,
Vps28, Vps29, Vps33a, Vps33b, Vps35, Vps35l, Vps36, Vps37a, Vps37b, Vps37c, Vps41, Vps45, Vps4a, Vps4b, Vps50, Vps51, Vps52, Vps53, Vps54, Vps72, Vps8, Vps9d1, Vrk1, Vrk2, Vrk3,
Vrtn, Vsig10, Vsir, Vsnl1, Vstm2a, Vstm2b, Vstm2l, Vstm5, Vti1a, Vti1b, Vwa2, Vwa3a, Vwa3b, Vwa5b1, Vwa5b2, Vwa7, Vwa8, Vwc2, Vwc2l, Vwde, Vwf, Wac, Wapl, Wars1, Wars2,
Wasf1, Wasf2, Washc1, Washc2, Washc3, Washc4, Washc5, Wasl, Wbp1, Wbp11, Wbp1l, Wbp2, Wbp4, Wdcp, Wdfy1, Wdfy2, Wdfy3, Wdhd1, Wdpcp, Wdr1, Wdr11, Wdr12, Wdr13, Wdr17, Wdr24,
Wdr25, Wdr26, Wdr27, Wdr3, Wdr31, Wdr33, Wdr35, Wdr37, Wdr38, Wdr4, Wdr41, Wdr43, Wdr45, Wdr45b, Wdr46, Wdr47, Wdr5, Wdr53, Wdr54, Wdr55, Wdr59, Wdr6, Wdr7, Wdr70, Wdr73,
Wdr76, Wdr77, Wdr81, Wdr82, Wdr83, Wdr83os, Wdr86, Wdr89, Wdr90, Wdr91, Wdr93, Wdr95, Wdsub1, Wdtc1, Wee1, Wfdc11, Wfdc3, Wfikkn2, Wfs1, Whamm, Whr1, Whrn, Wif1, Wipf1, Wipf2,
Wipf3, Wipi1, Wipi2, Wiz, Wls, Wnk1, Wnk2, Wnk4, Wnt1, Wnt10a, Wnt10b, Wnt11, Wnt2, Wnt2b, Wnt3, Wnt3a, Wnt4, Wnt5a, Wnt6, Wnt7a, Wnt7b, Wnt8a, Wnt9a, Wnt9b, Wrap53,
Wrap73, Wrn, Wrnip1, Wsb1, Wsb2, Wscd1, Wscd2, Wtap, Wtip, Wwc1, Wwc2, Wwox, Wwp1, Wwp2, Wwtr1, Xab2, Xaf1, Xbp1, Xiap, Xkr4, Xkr5, Xkr6, Xkr8, Xkrx, Xlr4b,
Xndc1, Xntrpc, Xpa, Xpc, Xpnpep1, Xpnpep3, Xpo1, Xpo4, Xpo5, Xpo6, Xpo7, Xpot, Xpr1, Xrcc1, Xrcc2, Xrcc3, Xrcc4, Xrcc5, Xrcc6, Xrn1, Xrn2, Xrra1, Xtbd1, Xylt1, Xylt2,
Yae1d1, Yaf2, Yap1, Yars1, Yars2, Ybx1, Ybx2, Ybx3, Ydjc, Yeats2, Yes1, Yif1a, Yif1b, Yipf1, Yipf2, Yipf3, Yipf4, Yipf5, Yipf6, Yjefn3, Yju2, Yju2b, Ykt6, Ylpm1, Yme1l1,
Yod1, Ypel1, Ypel3, Ypel5, Yrdc, Ythdc1, Ythdf1, Ythdf2, Ythdf3, Ywhab, Ywhae, Ywhag, Ywhah, Ywhaq, Ywhaz, Yy1, Zap70, Zar1, Zbbx, Zbed3, Zbed4, Zbed6, Zbtb1, Zbtb10, Zbtb11,
Zbtb12, Zbtb14, Zbtb16, Zbtb17, Zbtb18, Zbtb2, Zbtb20, Zbtb21, Zbtb22, Zbtb24, Zbtb25, Zbtb26, Zbtb32, Zbtb33, Zbtb34, Zbtb35, Zbtb37, Zbtb38, Zbtb39, Zbtb4, Zbtb41, Zbtb43, Zbtb44, Zbtb45, Zbtb46,
Zbtb47, Zbtb48, Zbtb49, Zbtb5, Zbtb6, Zbtb7a, Zbtb7b, Zbtb7c, Zbtb8b, Zbtb8os, Zbtb9, Zc2hc1c, Zc3h10, Zc3h11a, Zc3h12a, Zc3h12b, Zc3h12c, Zc3h12d, Zc3h13, Zc3h15, Zc3h18, Zc3h4, Zc3h6, Zc3h7a, Zc3hav1,
Zc3hav1l, Zc3hc1, Zcchc14, Zcchc17, Zcchc18, Zcchc2, Zcchc24, Zcchc4, Zcchc7, Zcchc8, Zcchc9, Zcrb1, Zcwpw1, Zdbf2, Zdhhc12, Zdhhc13, Zdhhc14, Zdhhc16, Zdhhc17, Zdhhc18, Zdhhc19, Zdhhc2, Zdhhc21, Zdhhc23, Zdhhc24,
Zdhhc3, Zdhhc4, Zdhhc5, Zdhhc6, Zdhhc7, Zdhhc8, Zdhhc9, Zeb1, Zeb2, Zer1, Zfand1, Zfand2b, Zfand3, Zfand4, Zfand5, Zfas1, Zfat, Zfc3h1, Zfhx2, Zfhx3, Zfhx4, Zfp1, Zfp1006, Zfp1008, Zfp101,
Zfp105, Zfp106, Zfp109, Zfp11, Zfp110, Zfp112, Zfp114, Zfp119a, Zfp119b, Zfp12, Zfp120, Zfp13, Zfp141, Zfp142, Zfp143, Zfp146, Zfp148, Zfp157, Zfp169, Zfp174, Zfp180, Zfp184, Zfp185, Zfp189, Zfp2,
Zfp202, Zfp207, Zfp213, Zfp217, Zfp219, Zfp235, Zfp236, Zfp239, Zfp24, Zfp248, Zfp251, Zfp26, Zfp260, Zfp263, Zfp266, Zfp267, Zfp275, Zfp276, Zfp277, Zfp280b, Zfp280c, Zfp280d, Zfp281, Zfp282, Zfp286,
Zfp287, Zfp292, Zfp3, Zfp30, Zfp316, Zfp318, Zfp319, Zfp322a, Zfp326, Zfp329, Zfp335, Zfp341, Zfp345, Zfp346, Zfp35, Zfp354a, Zfp354b, Zfp354c, Zfp358, Zfp36, Zfp362, Zfp365, Zfp367, Zfp369, Zfp36l2,
Zfp37, Zfp382, Zfp383, Zfp384, Zfp385a, Zfp385b, Zfp385c, Zfp386, Zfp39, Zfp395, Zfp397, Zfp40, Zfp407, Zfp408, Zfp41, Zfp410, Zfp414, Zfp420, Zfp422, Zfp423, Zfp426, Zfp444, Zfp445, Zfp446, Zfp451,
Zfp454, Zfp455, Zfp457, Zfp459, Zfp462, Zfp467, Zfp472, Zfp473, Zfp488, Zfp493, Zfp503, Zfp507, Zfp511, Zfp512, Zfp512b, Zfp513, Zfp516, Zfp518a, Zfp518b, Zfp521, Zfp523, Zfp524, Zfp526, Zfp532, Zfp536,
Zfp551, Zfp553, Zfp558, Zfp560, Zfp563, Zfp568, Zfp57, Zfp574, Zfp579, Zfp58, Zfp580, Zfp583, Zfp59, Zfp592, Zfp593, Zfp597, Zfp598, Zfp599, Zfp60, Zfp607b, Zfp608, Zfp609, Zfp61, Zfp612, Zfp618,
Zfp619, Zfp62, Zfp628, Zfp629, Zfp637, Zfp638, Zfp639, Zfp64, Zfp641, Zfp644, Zfp646, Zfp652, Zfp653, Zfp655, Zfp661, Zfp663, Zfp664, Zfp667, Zfp668, Zfp672, Zfp68, Zfp687, Zfp688, Zfp689, Zfp69,
Zfp691, Zfp696, Zfp697, Zfp7, Zfp703, Zfp704, Zfp706, Zfp707, Zfp709, Zfp710, Zfp711, Zfp712, Zfp715, Zfp719, Zfp735, Zfp738, Zfp74, Zfp740, Zfp746, Zfp747l1, Zfp748, Zfp750, Zfp758, Zfp760, Zfp763,
Zfp764, Zfp768, Zfp771, Zfp773, Zfp777, Zfp784, Zfp787, Zfp788, Zfp790, Zfp791, Zfp799, Zfp800, Zfp804a, Zfp804b, Zfp81, Zfp810, Zfp811, Zfp819, Zfp82, Zfp820, Zfp821, Zfp825, Zfp827, Zfp830, Zfp839,
Zfp84, Zfp846, Zfp85, Zfp850, Zfp865, Zfp866, Zfp87, Zfp871, Zfp872, Zfp879, Zfp882, Zfp9, Zfp90, Zfp91, Zfp93, Zfp932, Zfp935, Zfp936, Zfp938, Zfp94, Zfp940, Zfp942, Zfp943, Zfp944, Zfp945,
Zfp946, Zfp948, Zfp949, Zfp950, Zfp956, Zfp958, Zfp959, Zfp961, Zfp963, Zfp964, Zfp970, Zfp974, Zfp975, Zfp976, Zfp982, Zfp985, Zfp988, Zfp990, Zfp995, Zfp998, Zfpl1, Zfpm2, Zfr, Zfr2, Zfx,
Zfyve1, Zfyve16, Zfyve19, Zfyve21, Zfyve26, Zfyve27, Zfyve28, Zfyve9, Zgpat, Zgrf1, Zhx1, Zhx2, Zhx3, Zic1, Zic3, Zic4, Zic5, Zim1, Zkscan1, Zkscan16, Zkscan17, Zkscan2, Zkscan3, Zkscan4, Zkscan5,
Zkscan6, Zkscan8, Zmat2, Zmat3, Zmat4, Zmat5, Zmiz1, Zmiz2, Zmym1, Zmym2, Zmym3, Zmym4, Zmym5, Zmym6, Zmynd11, Zmynd12, Zmynd15, Zmynd19, Zmynd8, Znfx1, Zng1, Znhit1, Znhit3, Znhit6, Znrd2,
Znrf1, Znrf2, Znrf3, Zp3, Zpbp, Zpbp2, Zpr1, Zranb1, Zranb2, Zranb3, Zrsr2, Zrsr2-ps1, Zscan10, Zscan12, Zscan2, Zscan21, Zscan25, Zscan29, Zswim1, Zswim2, Zswim3, Zswim4, Zswim5, Zswim6, Zswim7,
Zswim8, Zswim9, Zup1, Zw10, Zwilch, Zwint, Zyg11a, Zyg11b, Zyx, Zzef1, Zzz3
